MP:0005423 abnormal somatic nervous system physiology
Mus musculus, Enrichr library MGI Mammalian Phenotype 2017

Set type: genes associated with a phenotype

Genes (9):
- Pbx3 (pre B cell leukemia homeobox 3)
- Cntn2 (contactin 2)
- Dbx1 (developing brain homeobox 1)
- L1cam (L1 cell adhesion molecule)
- Egr3 (early growth response 3)
- Slc12a5 (solute carrier family 12, member 5)
- Tas1r3 (taste receptor, type 1, member 3)
- Dscam (DS cell adhesion molecule)
- Atp1a2 (ATPase, Na+/K+ transporting, alpha 2 polypeptide)
